Organism: Homo sapiens
Source: Gene Ontology annotations
Aspect: biological process
Evidence codes: IBA biological aspect of ancestor; IDA direct assay; IEA electronic annotation; IMP mutant phenotype; ISS sequence or structural similarity; NAS non-traceable author statement

Genes annotated directly (28):
- PIP4P1 (phosphatidylinositol-4,5-bisphosphate 4-phosphatase 1): involved in, IMP PMID:29146937
- BORCS6 (BLOC-1 related complex subunit 6): involved in, IMP PMID:25898167; NAS PMID:25898167; IBA
- SNAPIN (SNAP associated protein): involved in, IMP PMID:25898167; NAS PMID:25898167
- BORCS7 (BLOC-1 related complex subunit 7): involved in, NAS PMID:25898167
- KLC2 (kinesin light chain 2): involved in, IMP PMID:22172677
- KXD1 (KxDL motif containing 1): involved in, IMP PMID:25898167; NAS PMID:25898167; IBA
- RAB3A (RAB3A, member RAS oncogene family): involved in, IMP PMID:2732579
- BORCS5 (BLOC-1 related complex subunit 5): involved in, IMP PMID:25898167; NAS PMID:25898167; IEA; IBA
- ARL8B (ARF like GTPase 8B): involved in, IDA PMID:16537643; IMP PMID:16650381; IMP PMID:21802320; IMP PMID:22172677; 4 more
- BORCS8 (BLOC-1 related complex subunit 8): involved in, NAS PMID:25898167
- VPS33A (VPS33A core subunit of CORVET and HOPS complexes): involved in, IDA PMID:15790593
- TFEB (transcription factor EB): involved in, IMP PMID:29146937
- MYH9 (myosin heavy chain 9): involved in, IMP PMID:2732579
- PLEKHM1 (pleckstrin homology and RUN domain containing M1): involved in, IDA PMID:28325809; ISS; IEA
- VPS33B: involved in, IDA PMID:15790593
- RAB34 (RAB34, member RAS oncogene family): involved in, IDA PMID:17881736
- BLOC1S2 (biogenesis of lysosomal organelles complex 1 subunit 2): involved in, IMP PMID:25898167; NAS PMID:25898167; IBA
- HDAC6 (histone deacetylase 6): involved in, IMP PMID:16192271
- SPAG9 (sperm associated antigen 9): involved in, IMP PMID:29146937
- RNF167 (ring finger protein 167): acts upstream of, IDA PMID:32409562 | involved in, IDA PMID:27808481; IBA
- PLEKHM2 (pleckstrin homology and RUN domain containing M2): involved in, IMP PMID:22172677; IMP PMID:25898167; IDA PMID:28325809; IBA
- FLCN (folliculin): involved in, IDA PMID:27113757
- BLOC1S1 (biogenesis of lysosomal organelles complex 1 subunit 1): involved in, IMP PMID:25898167; NAS PMID:25898167
- HPS6 (HPS6 biogenesis of lysosomal organelles complex 2 subunit 3): involved in, IMP PMID:25189619; IBA; IEA
- SYTL4 (synaptotagmin like 4): involved in, IMP PMID:2732579
- TMEM106B (transmembrane protein 106B): involved in, IMP PMID:24357581; IBA
- KIF5B (kinesin family member 5B): involved in, IMP PMID:22172677
- MAP6 (microtubule associated protein 6): involved in, IMP PMID:24357581

Genes annotated directly: involved in, ISS; IEA (4):
DEF8, LAMTOR1, NDEL1, TSLIG3A

Complexes and other annotated entities (1):
- BORC complex: involved in, NAS PMID:25898167

Further genes annotated to more specific terms (22):
SLC18A2, SNAP23, IGHE, CBL, CLNK, CHGA, PIK3CG, GNAQ, NR4A3, BTK, GPR15LG, LYN, MILR1, RAB44, S100A13, GRP, KIT, FCER1A, PIK3CD, MRGPRX2, SCN11A, GNAI1

GO term: lysosome localization
Any process in which a lysosome is transported to, and/or maintained in, a specific location.
Identifier: GO:0032418
Synonyms: lysosome localisation
Parent terms: is a vacuolar localization
Child terms with annotated genes: mast cell degranulation (22)
